Organism: Homo sapiens
Source: Enrichr library Rummagene signatures
Set type: gene sets mined from supplementary tables of open-access papers
Resource: https://rummagene.com/

Labelled up (112):
ITGB3, ANO4, ADAM19, UNC13C, VASN, COL4A1, FAM117B, ADAMTS5, SEMA7A, PCSK1, VEPH1, MLXIP, PTPRK, FMNL3, CEMIP, MYO1B, LDLRAD4, COL4A2, FRMPD3, INHBA, FAP, JUNB, XYLT1, GXYLT2, ZEB1,
SDC1, RASA3, COL5A1, LGR4, MYO10, GASK1B, ADAMTS6, HTRA3, KDM6B, BMPR1B, TIAM2, DACT1, PDGFRB, TPST1, MBOAT2, SCX, CYTL1, ITGA5, CAMKK1, E2F7, ATP13A2, SNAI2, MAF, STK38L, UBAP1,
KIAA1549L, GALNT2, ITGB5, KIF26B, CXXC4, LAMC2, SIK1, SPDL1, MMP10, HS3ST3B1, GCLM, ANPEP, SHISAL1, POLR1G, ULK1, CDH11, DIXDC1, ANKH, MRC2, SPOCK1, TCF7, GUCY1A2, MFAP2, LRRC15, ST6GAL2,
SCG5, SOX4, INSYN2B, MCF2, POMT2, PKNOX2, CAMK4, CREB3L1, FHOD3, PDGFC, VSTM4, JARID2, HTRA1, MAP3K4, EPHB2, TMEM39A, PLPP4, NET1, TPM1, EFR3A, ENAH, ATP1B1, RHOB, TLN2, TBC1D2B,
UNC5B, FERMT1, HMGXB3, FHOD1, COL6A3, DRAXIN, MN1, HMGA2, RGS16, IGSF9B, NFATC2, TRIB1

Set: PMC9067149-MOL2-16-1891-s001.xlsx-Overlap U3034-31 T UP-Non-overlapping Genes U3031MG
Study: PMC9067149
